Organism: Homo sapiens
Source: Harmonizome dataset GWAS Catalog SNP-Phenotype Associations
Set type: phenotype
Association: gene-phenotype associations by manual GWAS curation
Measurement: genetic association by data aggregation from genome-wide association and other genetic association studies

Genes (9):
EFCAB11 MYO9A LOC101928354 CACNB2 TPD52 DRC1 NRXN1 FLJ33534 CSMD2

Set: Metabolite levels (HVA/MHPG ratio)
Link: https://www.ebi.ac.uk/gwas/search?query=Metabolite levels (HVA/MHPG ratio)
